Cell type: Basal cell, Airway epithelium
Species: Homo sapiens
Database: CellMarker 2.0
Cell Ontology: CL:0000646
Papers: Basal cells of the human adult airway surface epithelium retain transit-amplifying cell properties. Stem cells (Dayton, Ohio) 2006 (PMID 17008423) | Expression of the SARS-CoV-2 ACE2 Receptor in the Human Airway Epithelium. American journal of respiratory and critical care medicine 2020 (PMID 32432483) | Epithelial cell dysfunction, a major driver of asthma development. Allergy 2020 (PMID 32460363) | Mapping development of the human intestinal niche at single cell resolution. American journal of respiratory and critical care medicine 2020 (PMID 33321047) | Regulation of immune responses by the airway epithelial cell landscape. Nature reviews. Immunology 2021 (PMID 33442032) | Single-cell longitudinal analysis of SARS-CoV-2 infection in human airway epithelium identifies target cells, alterations in gene expression, and cell state changes. PLoS biology 2021 (PMID 33730024)
Tissue: Airway epithelium
Condition: normal

Marker genes (20):
- BCAM (basal cell adhesion molecule (Lutheran blood group)): review (PMID 33442032)
- CD151 (CD151 molecule (Raph blood group)): experiment (PMID 17008423)
- cytokeratin 5: review (PMID 32460363)
- DAPL1 (death associated protein like 1): experiment (PMID 33730024)
- DST (dystonin): review (PMID 33442032)
- ITGA6 (integrin subunit alpha 6): review (PMID 33442032)
- ITGB4 (integrin subunit beta 4): review (PMID 33442032)
- KRT14 (keratin 14): review (PMID 33442032)
- KRT15 (keratin 15): experiment (PMID 32432483); review (PMID 33442032)
- KRT19 (keratin 19): experiment (PMID 32432483)
- KRT5 (keratin 5): experiment (PMID 32432483, 33321047, 33730024); review (PMID 33442032)
- LAMA3 (laminin subunit alpha 3): review (PMID 33442032)
- LAMB3 (laminin subunit beta 3): review (PMID 33442032)
- LGALS1 (galectin 1): review (PMID 33442032)
- NGFR (nerve growth factor receptor): review (PMID 33442032)
- NPPC (natriuretic peptide C): review (PMID 33442032)
- PDPN (podoplanin): review (PMID 33442032)
- RPE65 (retinoid isomerohydrolase RPE65): reported as p63; review (PMID 32460363)
- S100A2 (S100 calcium binding protein A2): review (PMID 33442032)
- TP63 (tumor protein p63): experiment (PMID 33730024); review (PMID 33442032)
